# FAM20C (FAM20C golgi associated secretory pathway kinase)

Organism: Homo sapiens
Source: PTMsigDB
Category: kinase substrate sites curated by PhosphoSitePlus

Substrates and sites (9):
- FGF23 (fibroblast growth factor 23): S180
- AHSG (alpha 2-HS glycoprotein): S330
- PCSK9 (proprotein convertase subtilisin/kexin type 9): S47
- ERO1A (endoplasmic reticulum oxidoreductase 1 alpha): S145
- VWF (von Willebrand factor): S1517; S1613
- P4HB (prolyl 4-hydroxylase subunit beta): S357
- HRC (histidine rich calcium binding protein): S96
- FAM20C (FAM20C golgi associated secretory pathway kinase): S106
- PCSK7 (proprotein convertase subtilisin/kexin type 7): S505
